Organism: Rattus norvegicus
Source: Rat Genome Database disease ontology annotations
Evidence codes: ISO sequence orthology

Genes annotated directly (1):
- Irf7 (interferon regulatory factor 7): ISO from OMIM; ISO from ClinVar PMID:16199547

Disease: immunodeficiency 39
A primary immunodeficiency disease characterized by impaired interferon I and III production in response to influenza virus infection that has material basis in homozygous or compond heterozygous mutation in the IRF7 gene on chromosome 11p15.5.
Identifier: DOID:0111969
Synonyms: IMD39; IRF7-RELATED CONDITION
Parent terms: is a autosomal dominant disease; is a primary immunodeficiency disease
